# Inh L1 Sst P4Ha3 (id:275)

Organism: Homo sapiens
Source: Enrichr library HuBMAP ASCT plus B augmented w RNAseq Coexpression
Set type: marker genes of a cell type
Resource: https://hubmapconsortium.github.io/ccf-asct-reporter/

Genes (101):
- ABLIM1 (actin binding LIM protein 1)
- ADD3 (adducin 3)
- AFF1 (ALF transcription elongation factor 1)
- AKAP19 (A-kinase anchoring protein 19)
- ANGPTL1 (angiopoietin like 1)
- ARFGEF1 (ARF guanine nucleotide exchange factor 1)
- ARHGAP42 (Rho GTPase activating protein 42)
- ATF7IP (activating transcription factor 7 interacting protein)
- ATOSA (atos homolog A)
- AVPR1A (arginine vasopressin receptor 1A)
- BLTP1 (bridge-like lipid transfer protein family member 1)
- BRD10 (bromodomain containing 10)
- BRWD1 (bromodomain and WD repeat domain containing 1)
- CCDC141 (coiled-coil domain containing 141)
- CCDC186 (coiled-coil domain containing 186)
- CD2AP (CD2 associated protein)
- CLIC5 (CLIC family member 5)
- CNOT6L (CCR4-NOT transcription complex subunit 6 like)
- COBLL1 (cordon-bleu WH2 repeat protein like 1)
- CYYR1 (cysteine and tyrosine rich 1)
- DDI2 (DDI proteasomal shuttling factor 2)
- DENND4C (DENN domain containing 4C)
- DMXL1 (Dmx like 1)
- DOCK9 (dedicator of cytokinesis 9)
- ELF2 (E74 like ETS transcription factor 2)
- EMCN (endomucin)
- EPS15 (epidermal growth factor receptor pathway substrate 15)
- FAXDC2 (fatty acid hydroxylase domain containing 2)
- FBXL4 (F-box and leucine rich repeat protein 4)
- FILIP1 (filamin A interacting protein 1)
- FOXO1 (forkhead box O1)
- GAB1 (GRB2 associated binding protein 1)
- GCC2 (GRIP and coiled-coil domain containing 2)
- GJA4 (gap junction protein alpha 4)
- HELZ (helicase with zinc finger)
- HIPK1 (homeodomain interacting protein kinase 1)
- HIPK3 (homeodomain interacting protein kinase 3)
- INO80D (INO80 complex subunit D)
- ITPR2 (inositol 1,4,5-trisphosphate receptor type 2)
- JMJD1C (jumonji domain containing 1C)
- KDM7A (lysine demethylase 7A)
- KDR (kinase insert domain receptor)
- KLF3 (KLF transcription factor 3)
- KLHL24 (kelch like family member 24)
- LEPR (leptin receptor)
- LNX2 (ligand of numb-protein X 2)
- LRBA (LPS responsive beige-like anchor protein)
- MAN2A1 (mannosidase alpha class 2A member 1)
- MAP3K1 (mitogen-activated protein kinase kinase kinase 1)
- MAST4 (microtubule associated serine/threonine kinase family member 4)
- MMRN1 (multimerin 1)
- MYCT1 (MYC target 1)
- NCOA2 (nuclear receptor coactivator 2)
- NHLRC2 (NHL repeat containing 2)
- OR2A9P (olfactory receptor family 2 subfamily A member 9 pseudogene)
- P2RY1 (purinergic receptor P2Y1)
- PATJ (PATJ crumbs cell polarity complex component)
- PCMTD1 (protein-L-isoaspartate (D-aspartate) O-methyltransferase domain containing 1)
- PDE5A (phosphodiesterase 5A)
- PHACTR2 (phosphatase and actin regulator 2)
- PHF3 (PHD finger protein 3)
- PIK3C2A (phosphatidylinositol-4-phosphate 3-kinase catalytic subunit type 2 alpha)
- PKHD1L1 (PKHD1 like 1)
- PLEKHG1 (pleckstrin homology and RhoGEF domain containing G1)
- PLN (phospholamban)
- PPM1A (protein phosphatase, Mg2+/Mn2+ dependent 1A)
- PPP1R3B (protein phosphatase 1 regulatory subunit 3B)
- PREX2 (phosphatidylinositol-3,4,5-trisphosphate dependent Rac exchange factor 2)
- PTPN4 (protein tyrosine phosphatase non-receptor type 4)
- PZP (PZP alpha-2-macroglobulin like)
- RABGAP1L (RAB GTPase activating protein 1 like)
- REST (RE1 silencing transcription factor)
- RLIMP1 (ring finger protein, LIM domain interacting pseudogene 1)
- RMND5A (required for meiotic nuclear division 5 homolog A)
- RORA (RAR related orphan receptor A)
- SELP (selectin P)
- SENP6 (SUMO specific peptidase 6)
- SETX (senataxin)
- SH3BGRL2 (SH3 domain binding glutamate rich protein like 2)
- SHROOM4 (shroom family member 4)
- SLMAP (sarcolemma associated protein)
- SORBS1 (sorbin and SH3 domain containing 1)
- SOS2 (SOS Ras/Rho guanine nucleotide exchange factor 2)
- ST8SIA6 (ST8 alpha-N-acetyl-neuraminide alpha-2,8-sialyltransferase 6)
- STRN (striatin)
- SYNE2 (spectrin repeat containing nuclear envelope protein 2)
- TC2N (tandem C2 domains, nuclear)
- TTN (titin)
- USF3 (upstream transcription factor family member 3)
- USP25 (ubiquitin specific peptidase 25)
- USP34 (ubiquitin specific peptidase 34)
- USP53 (ubiquitin specific peptidase 53)
- USP9X (ubiquitin specific peptidase 9 X-linked)
- UTRN (utrophin)
- VPS13A (vacuolar protein sorting 13 homolog A)
- VPS13D (vacuolar protein sorting 13 homolog D)
- WWP1 (WW domain containing E3 ubiquitin protein ligase 1)
- YPEL2 (yippee like 2)
- ZBTB44 (zinc finger and BTB domain containing 44)
- ZMYM2 (zinc finger MYM-type containing 2)
- ZNF91 (zinc finger protein 91)
